Relations of Homo sapiens RNF182 in curated interaction databases, through Pathway Commons

RNF182 interacts with ANTXR1 (BioGRID) [PMID 34285210]; ATP6V0C (BioGRID) [PMID 18298843]; DDX39A (BioGRID) [PMID 32393512]; ELAVL1 (BioGRID) [PMID 19322201]; PCDHB14 (BioGRID) [PMID 35688944]; RELA (BioGRID) [PMID 35458235, 35688944]; UBA1 (IntAct) [PMID 25260751]; UBC (BioGRID) [PMID 18298843]; UBE2D1 (IntAct/BioGRID) [PMID 18298843, 32296183]; UBE2K (IntAct/BioGRID) [PMID 32296183]; UBE2L3 (IntAct/BioGRID) [PMID 32296183]; UBE2N (IntAct/BioGRID) [PMID 19690564, 25260751]; UBE2V1 (IntAct) [PMID 25260751].